# PLAGL2 (PLAG1 like zinc finger 2)

Organism: Homo sapiens
Source: ChEA3 tissue library, upper GI
Content: genes co-expressed with the factor in samples of this tissue

Co-expressed genes (300):
PDIA3, POM121, XRCC6, YWHAG, IARS2, SSTR5, ULBP3, VAV2, EEF1A1P16, TLX1, FERMT1, VAX2, COL17A1, TVP23C-CDRT4, GJA3, RPS2P5, RP11-61N20.3, XRCC6P2, HMX1, HOXD11, KRT9, RP11-274B21.4, IQCJ-SCHIP1, SCD, CCAR2,
AL021546.6, RP11-989E6.13, POTEF, NEK2P4, PKM, ANXA2P1, TIGD3, ANLN, GEMIN8P4, RP11-500M8.7, KCNJ5-AS1, CCT3, HNRNPA3P12, SLC9A3P2, EGFR, HOXD13, TSSK6, RP11-262H14.5, PRAG1, MYOF, YBX1P2, ALG1L6P, ATP1A1, CCT5, ARTN,
AHCY, YBX1, YWHAZP2, EIF5A, EIF4H, C1QL4, IRAK1, CS, HNRNPA1P8, AJUBA, RP5-961K14.1, SRP9P1, SLC25A5P5, FASN, KLK14, SLC25A5, MYBL2, TEX19, IPO4, ACTBP1, TPD52L2, PAX7, CSE1L, CCT6A, MCM7,
RP11-146E13.5, RANGAP1, FOXM1, RP11-603B24.2, FAM53A, NECAB2, KRT8P14, HOXC13, CDC25B, MTSS2, ALX4, AGRN, SUMF2, PLK1, HDGF, GOT2, RP11-244F12.1, NUP188, TKT, CDH3, FIBCD1, EIF3B, UBQLN4P1, UBQLN1, PFN1,
KRT8P13, HNRNPA1P26, PSME2P2, SNRPFP1, LGALS3BP, CAPN1, PRPS1P2, PSPHP1, MTX1LP, POTEKP, LMNB1, IARS1, VOPP1, YWHAZP4, NRG1, SSU72L5, ACTBP2, INHA, ITGB4, FSCN1, LHX3, OAS3, CCDC187, LAMA5, HOXD12,
RP4-641G12.4, ATP5F1B, ITGA6, SSU72L2, UNC13D, GAPDHP38, RP11-651P23.4, HSP90AB1, GANAB, PGAM1, PRNP, KLK6, SLC7A5, BNC1, HOXC10, RP11-630I5.1, MT-CO1, TSSK5P, PPIAP9, KRT8P48, ACTG1P15, GAPDHP58, B4GALT5, MMP14, GAPDHP65,
HSPE1P3, CCT5P2, KRT74, TUBB2BP1, G6PD, EIF4G1, ISG15, EIF4A1P10, PADI3, ACTBP6, ACTG1P11, ACTG1P2, RANP1, PKDREJ, ELF4, HMGA1P1, DUSP5P1, ABHD17AP4, SPR, GAPDHP69, HMGA1P8, RP11-5P18.10, WNT7B, RPN2, AC018641.7,
POLR2A, WNT3A, MYH9, ZNF572, CAPRIN1, AC005336.4, ESPNL, CTD-2033A16.2, EEF1A1P29, PCSK9, EN1, RP11-571M6.15, XRCC6P5, RFWD3, HMGA1, ANKRD52, SNRNP200, LDHAP3, SENP3-EIF4A1, HSPD1P5, HNRNPA1P59, SLC7A8, CHCHD2P8, RP11-540B6.2, CRYBB2,
DEFB126, PTBP1, TPM3, NONO, ACTL8, GPC1, KRT8P8, RPS6KA4, EMX1, RP11-104D3.2, SLC3A2, KRT8P18, BCAM, ALDOA, HK2P1, HNRNPA3P10, MYBBP1A, PDLIM1, HSPD1, SCDP1, EIF3FP3, NSUN2, RP11-447H19.1, KRT8P7, VSTM5,
RANP6, SAPCD2, GAPDH, CHCHD2, POLD2P1, NUCLEOLIN, ADAR, CHCHD2P2, NCAPD2, ARHGDIA, AC090945.1, UBE2SP1, MSN, GARS1, EIF4A1P7, NDC1, HSPE1-MOB4, OXCT2, CCDC71, PKMP5, BNIP3P11, RPSAP76, PCNPP1, NUP210, ATXN2L,
FAM201B, KRT18P28, SURF4, YTHDF1, HNRNPKP1, RPL4P1, ANXA2P3, SPANXC, PSMD2, SETP14, UCN2, LAMB3, APH1A, TAGLN2, KPNA2, LRRC8D, MARS1, RP11-390G14.1, CHTF8, XPOT, AC002985.3, ADGRG1, MCM2, NUDT4B, NUDT4P2,
AC011290.5, AEN, SH2D2A, ACTR2, EEF1A1P2, LDHA, HOXC9, RP11-343C2.11, EEF1A2, GTF2IP5, RPL7AP58, TUBB4B, CTD-2313D3.1, SLC16A1, RPLP0, RP11-598P20.3, PABPC1, ATP2A2, RAVER1, CTC-512J14.7, ACTG1P19, NOTUM, KLK9, YWHAZ, PXN
